# hair follicle morphogenesis

Organism: Macaca mulatta
Source: Gene Ontology annotations
Aspect: biological process
Evidence codes: IBA biological aspect of ancestor; IEA electronic annotation

The process in which the anatomical structures of the hair follicle are generated and organized.

Genes annotated directly (3):
- KRT27 (keratin 27): involved in, IBA
- KRT28 (keratin 28): involved in, IBA
- KRT25 (keratin 25): involved in, IBA

Genes annotated directly: involved in, IEA (8):
- KRT71 (keratin 71)
- BCL2 (BCL2 apoptosis regulator)
- WNT10A (Wnt family member 10A)
- RHBDF2 (rhomboid 5 homolog 2)
- DSC1 (desmocollin 1)
- LOC717517 (group 10 secretory phospholipase A2)
- TGFB2 (transforming growth factor beta 2)
- DLX3 (distal-less homeobox 3)

Identifier: GO:0031069
Parent terms: is a anatomical structure morphogenesis; is a hair cycle process; part of hair follicle development; part of epidermis morphogenesis
